portal hypertension
Xenopus tropicalis, Alliance of Genome Resources disease annotations

Abnormal increase of resistance to blood flow within the hepatic PORTAL SYSTEM, frequently seen in LIVER CIRRHOSIS and conditions with obstruction of the PORTAL VEIN.

Identifier: DOID:10762
Synonyms: Cruveilhier Baumgarten Syndrome; NCPH
Parent terms: is a hepatic vascular disease
Child terms with annotated genes: esophageal varix (1)
Evidence codes: IEA electronic annotation

Associated genes (46):
- alox5 (arachidonate 5-lipoxygenase): implicated via orthology, IEA based on Alox5 (Rno)
- arrb2 (arrestin beta 2): marker via orthology, IEA based on ARRB2 (Hsa), Arrb2 (Rno)
- avp (arginine vasopressin): implicated via orthology, IEA based on Avp (Rno)
- avpr1a (arginine vasopressin receptor 1A): marker via orthology, IEA based on AVPR1A (Hsa)
- bdkrb2 (bradykinin receptor B2): implicated via orthology, IEA based on Bdkrb2 (Rno)
- cpeb1 (cytoplasmic polyadenylation element binding protein 1): marker via orthology, IEA based on Cpeb1 (Rno)
- cpeb4 (cytoplasmic polyadenylation element binding protein 4): marker via orthology, IEA based on CPEB4 (Hsa)
- dbh (dopamine beta-hydroxylase (dopamine beta-monooxygenase)): marker via orthology, IEA based on Dbh (Rno)
- ddc (dopa decarboxylase): marker via orthology, IEA based on Ddc (Rno)
- dguok (deoxyguanosine kinase): implicated via orthology, IEA based on DGUOK (Hsa)
- dusp1 (dual specificity phosphatase 1): marker via orthology, IEA based on Dusp1 (Rno)
- edn1 (endothelin 1): implicated via orthology, IEA based on Edn1 (Rno)
- ednra (endothelin receptor type A): implicated via orthology, IEA based on Ednra (Rno)
- ednrb (endothelin receptor type B): implicated via orthology, IEA based on Ednrb (Rno)
- f5 (coagulation factor V (proaccelerin, labile factor)): marker via orthology, IEA based on F5 (Hsa), F5 (Rno)
- fgfr2 (fibroblast growth factor receptor 2): marker via orthology, IEA based on Fgfr2 (Rno)
- gch1 (GTP cyclohydrolase 1): marker via orthology, IEA based on Gch1 (Rno)
- hmox1 (heme oxygenase 1): implicated via orthology, IEA based on Hmox1 (Rno)
- hsp90aa1 (heat shock protein 90kDa alpha family class A member 1): marker via orthology, IEA based on Hsp90aa1 (Rno)
- il1b (interleukin 1 beta): marker via orthology, IEA based on Il1b (Rno)
- jak2 (Janus kinase 2 (a protein tyrosine kinase)): implicated via orthology, IEA based on JAK2 (Hsa), Jak2 (Rno)
- LOC100497196 (prolactin): implicated via orthology, IEA based on Prl (Rno)
- LOC105946938 (interleukin-1 beta-like): marker via orthology, IEA based on Il1b (Rno)
- mapk1 (mitogen-activated protein kinase 1): implicated via orthology, IEA based on Mapk1 (Rno)
- mtor (mechanistic target of rapamycin kinase): implicated via orthology, IEA based on Mtor (Rno)
- ngfr (nerve growth factor receptor): marker via orthology, IEA based on Ngfr (Rno)
- nos1 (nitric oxide synthase 1): implicated via orthology, IEA based on Nos1 (Rno)
- nos3 (nitric oxide synthase 3): implicated via orthology, IEA based on Nos3 (Rno)
- nr1d1 (nuclear receptor subfamily 1 group D member 1): marker via orthology, IEA based on Nr1d1 (Rno)
- nr1h4 (nuclear receptor subfamily 1 group H member 4): implicated via orthology, IEA based on Nr1h4 (Rno)
- pik3r1 (phosphoinositide-3-kinase regulatory subunit 1): implicated via orthology, IEA based on Pik3r1 (Rno)
- prkcd (protein kinase C delta): marker via orthology, IEA based on PRKCD (Hsa)
- prl (prolactin, gene 1): implicated via orthology, IEA based on Prl (Rno)
- prl.2 (prolactin, gene 2): implicated via orthology, IEA based on Prl (Rno)
- pten (phosphatase and tensin homolog): implicated via orthology, IEA based on Pten (Rno)
- ptgs2 (prostaglandin-endoperoxide synthase 2): implicated via orthology, IEA based on Ptgs2 (Rno)
- ren (renin): implicated via orthology, IEA based on REN (Hsa)
- serpinf1 (serpin peptidase inhibitor, clade F (alpha-2 antiplasmin, pigment epithelium derived factor), member 1): marker via orthology, IEA based on Serpinf1 (Rno)
- th (tyrosine hydroxylase): marker via orthology, IEA based on Th (Rno)
- timp2 (TIMP metallopeptidase inhibitor 2): implicated via orthology, IEA based on Timp2 (Rno)
- tmem67 (transmembrane protein 67): implicated via orthology, IEA based on TMEM67 (Hsa)
- tnf (tumor necrosis factor): marker via orthology, IEA based on Tnf (Rno)
- vash1 (vasohibin 1): implicated via orthology, IEA based on VASH1 (Hsa) | marker via orthology, IEA based on Vash1 (Rno)
- vegfa (vascular endothelial growth factor A): marker via orthology, IEA based on Vegfa (Rno)
- vegfb (vascular endothelial growth factor B): marker via orthology, IEA based on Vegfa (Rno)
- xdh (xanthine dehydrogenase): marker via orthology, IEA based on Xdh (Rno)

Further genes annotated to more specific terms (1):
alb
